RBM26
Homo sapiens, Harmonizome dataset NURSA Protein-Protein Interactions

RNA binding motif protein 26.  (NCBI Entrez Gene Database, 64062)

Link: http://www.ncbi.nlm.nih.gov/gene/64062
Set type: interacting protein
Association: protein-protein associations by co-occurrence of proteins in complexes recovered using IP-MS
Measurement: protein complex by immuno-precipitation followed by mass spectrometry

Genes (8):
- UBQLN1 (ubiquilin 1)
- METTL3 (methyltransferase 3, N6-adenosine-methyltransferase complex catalytic subunit)
- SYNE2 (spectrin repeat containing nuclear envelope protein 2)
- RBM27 (RNA binding motif protein 27)
- ASAP2 (ArfGAP with SH3 domain, ankyrin repeat and PH domain 2)
- PTBP3 (polypyrimidine tract binding protein 3)
- RAB37 (RAB37, member RAS oncogene family)
- MTHFS (methenyltetrahydrofolate synthetase)
